microRNA set: RP11-680F8.4
Species: Homo sapiens
Database: miEAA, NPInter mature

microRNAs (1):
- hsa-miR-106a-3p
